Disease: peripheral vascular disease
Species: Homo sapiens
Database: Rat Genome Database disease ontology annotations
Description: A vascular disease that is characterized by obstruction of vessels not within the coronary, aortic arch vasculature, or brain.
Identifier: DOID:341
Synonyms: peripheral angiopathies; peripheral angiopathy; peripheral vascular diseases
Parent terms: is a vascular disease
Child terms with annotated genes: peripheral artery disease (16); Raynaud disease (13); diabetic angiopathy (208); telangiectasis (139); thromboangiitis obliterans (7); mesenteric vascular occlusion (4); retinal vascular occlusion (23); renal artery disease (5); phlebitis (4); Livedo Reticularis (7); erythromelalgia (3); priapism (3)
Further genes annotated only to more specific terms: 367
Evidence codes: EXP inferred from experiment; IAGP association of genotype and phenotype; IDA direct assay; IEA electronic annotation; IEP expression pattern; ISO sequence orthology

Genes annotated directly (15):
- ADM (adrenomedullin): IEP PMID:15350700
- AGXT (alanine--glyoxylate aminotransferase): IAGP from ClinVar PMID:25741868
- APOB (apolipoprotein B): IEA from GAD PMID:15118671
- APOH (apolipoprotein H): IDA PMID:17626983
- BMPR2 (bone morphogenetic protein receptor type 2): ISO PMID:18723761
- CST3 (cystatin C): IEP PMID:19761940
- CYP1A1 (cytochrome P450 family 1 subfamily A member 1): EXP from CTD PMID:19022366
- DAB2IP (DAB2 interacting protein): EXP from CTD PMID:20622881
- FAS (Fas cell surface death receptor): IEP PMID:17075777
- IL6 (interleukin 6): IDA PMID:19397692
- LIPC (lipase C, hepatic type): IAGP PMID:18413186
- MBL2 (mannose binding lectin 2): susceptibility, IAGP PMID:15295097
- MSTN (myostatin): ISO PMID:19125275
- SELL (selectin L): ISO PMID:17924279
- TNFRSF11B (TNF receptor superfamily member 11b): severity, IEP PMID:16115489

Shown not to apply (1):
HFE
